microRNA set: embryonic skeletal system morphogenesis (GO:0048704)
Species: Homo sapiens
Database: miEAA, GO Annotations indirect mature

microRNAs (422):
hsa-miR-4680-5p, hsa-miR-1275, hsa-miR-190a-3p, hsa-miR-6751-5p, hsa-miR-4695-5p, hsa-miR-656-3p, hsa-miR-548m, hsa-miR-1271-3p, hsa-miR-30b-3p, hsa-miR-212-3p, hsa-miR-577, hsa-miR-181a-5p, hsa-miR-424-5p, hsa-miR-3124-3p, hsa-miR-3689c, hsa-miR-30b-5p, hsa-miR-3192-3p, hsa-miR-5703, hsa-miR-128-3p, hsa-miR-548aq-3p, hsa-miR-4715-3p, hsa-miR-5699-3p, hsa-miR-1910-3p, hsa-miR-6132, hsa-miR-3612,
hsa-miR-4768-3p, hsa-miR-6835-3p, hsa-miR-4747-5p, hsa-miR-548j-3p, hsa-miR-3666, hsa-miR-4760-5p, hsa-miR-765, hsa-miR-4470, hsa-miR-6820-5p, hsa-miR-2276-3p, hsa-miR-5002-5p, hsa-miR-192-5p, hsa-miR-450a-2-3p, hsa-miR-4706, hsa-miR-1277-5p, hsa-miR-146b-5p, hsa-miR-18a-5p, hsa-miR-520b-3p, hsa-miR-548t-5p, hsa-miR-548bb-3p, hsa-miR-6740-3p, hsa-miR-103a-3p, hsa-miR-4763-3p, hsa-miR-33b-5p, hsa-miR-513c-3p,
hsa-miR-6817-3p, hsa-miR-10a-5p, hsa-miR-6734-3p, hsa-miR-16-5p, hsa-miR-4267, hsa-miR-7-5p, hsa-miR-6129, hsa-miR-885-5p, hsa-miR-181c-3p, hsa-miR-1296-5p, hsa-miR-3154, hsa-miR-8085, hsa-miR-6770-5p, hsa-miR-6785-5p, hsa-miR-376a-5p, hsa-miR-3940-5p, hsa-miR-4324, hsa-miR-4329, hsa-miR-4528, hsa-miR-8066, hsa-miR-519c-3p, hsa-miR-151a-5p, hsa-miR-6776-3p, hsa-miR-4478, hsa-miR-421,
hsa-miR-6832-3p, hsa-miR-548c-3p, hsa-miR-628-5p, hsa-miR-580-5p, hsa-miR-224-5p, hsa-miR-548ac, hsa-miR-221-3p, hsa-miR-3689d, hsa-miR-7977, hsa-miR-125b-5p, hsa-miR-16-2-3p, hsa-miR-302a-5p, hsa-miR-10b-5p, hsa-miR-6887-5p, hsa-miR-1827, hsa-miR-6511a-5p, hsa-miR-6856-3p, hsa-miR-15b-5p, hsa-miR-196a-5p, hsa-miR-6081, hsa-miR-4708-3p, hsa-miR-488-5p, hsa-miR-551b-5p, hsa-miR-548az-5p, hsa-miR-513a-3p,
hsa-miR-203a-3p, hsa-miR-6733-5p, hsa-miR-4769-3p, hsa-miR-4772-3p, hsa-miR-195-3p, hsa-miR-34a-5p, hsa-miR-27b-3p, hsa-miR-4695-3p, hsa-miR-362-5p, hsa-miR-3156-5p, hsa-miR-92b-3p, hsa-miR-302a-3p, hsa-miR-4482-3p, hsa-miR-143-3p, hsa-miR-3614-5p, hsa-miR-4732-3p, hsa-miR-4279, hsa-miR-3681-3p, hsa-miR-548av-3p, hsa-miR-6754-5p, hsa-miR-519a-3p, hsa-miR-4640-5p, hsa-miR-611, hsa-miR-6731-5p, hsa-miR-193b-3p,
hsa-miR-3613-3p, hsa-miR-6851-5p, hsa-miR-9-3p, hsa-miR-146a-3p, hsa-miR-454-3p, hsa-miR-483-5p, hsa-miR-6838-5p, hsa-miR-31-5p, hsa-miR-7109-5p, hsa-miR-3153, hsa-miR-127-5p, hsa-miR-4668-3p, hsa-miR-769-3p, hsa-miR-3188, hsa-miR-8485, hsa-miR-4781-5p, hsa-miR-4653-5p, hsa-miR-629-5p, hsa-miR-548aj-3p, hsa-miR-29b-3p, hsa-miR-630, hsa-miR-451b, hsa-miR-4786-3p, hsa-miR-324-3p, hsa-miR-514b-3p,
hsa-miR-940, hsa-miR-151b, hsa-miR-1284, hsa-miR-367-3p, hsa-miR-670-3p, hsa-miR-218-5p, hsa-miR-3606-3p, hsa-miR-342-3p, hsa-miR-3689a-3p, hsa-miR-6836-5p, hsa-miR-6873-3p, hsa-miR-4698, hsa-let-7b-5p, hsa-miR-6735-5p, hsa-miR-10a-3p, hsa-miR-4326, hsa-miR-216a-3p, hsa-miR-4436b-3p, hsa-miR-96-5p, hsa-miR-3133, hsa-miR-550a-3-5p, hsa-miR-6739-3p, hsa-miR-455-5p, hsa-miR-4635, hsa-miR-1185-1-3p,
hsa-miR-361-3p, hsa-let-7f-2-3p, hsa-miR-454-5p, hsa-miR-6516-5p, hsa-miR-142-3p, hsa-miR-519b-3p, hsa-miR-4713-3p, hsa-miR-4766-5p, hsa-miR-497-5p, hsa-miR-548at-5p, hsa-miR-544a, hsa-miR-375-3p, hsa-miR-1273h-5p, hsa-miR-6739-5p, hsa-miR-197-3p, hsa-miR-27a-3p, hsa-miR-6760-5p, hsa-miR-4468, hsa-miR-340-5p, hsa-miR-6728-3p, hsa-miR-7843-3p, hsa-miR-372-3p, hsa-miR-130a-3p, hsa-miR-766-5p, hsa-miR-21-5p,
hsa-miR-514a-3p, hsa-miR-194-3p, hsa-miR-5011-5p, hsa-miR-6865-3p, hsa-miR-6077, hsa-miR-484, hsa-miR-7843-5p, hsa-miR-6799-5p, hsa-miR-539-5p, hsa-miR-4510, hsa-miR-485-5p, hsa-miR-26b-5p, hsa-miR-1238-3p, hsa-miR-4511, hsa-miR-6808-5p, hsa-miR-1909-3p, hsa-miR-6779-5p, hsa-miR-4728-5p, hsa-miR-5582-3p, hsa-miR-4441, hsa-miR-331-3p, hsa-miR-17-3p, hsa-miR-6817-5p, hsa-miR-29b-2-5p, hsa-miR-550a-5p,
hsa-miR-4295, hsa-miR-302d-3p, hsa-miR-4726-5p, hsa-miR-4495, hsa-miR-34c-5p, hsa-miR-215-5p, hsa-miR-1179, hsa-miR-652-3p, hsa-miR-4507, hsa-miR-4632-5p, hsa-miR-149-3p, hsa-miR-548ba, hsa-miR-2681-5p, hsa-miR-6879-3p, hsa-miR-3960, hsa-miR-8075, hsa-miR-5572, hsa-miR-4273, hsa-miR-25-3p, hsa-miR-339-5p, hsa-miR-4677-5p, hsa-miR-125a-5p, hsa-miR-873-5p, hsa-miR-15a-5p, hsa-miR-7156-5p,
hsa-miR-3156-3p, hsa-miR-3929, hsa-miR-4719, hsa-miR-6885-5p, hsa-miR-3065-5p, hsa-miR-302c-3p, hsa-miR-3662, hsa-miR-548ae-3p, hsa-miR-520c-3p, hsa-miR-124-3p, hsa-miR-320e, hsa-miR-130b-3p, hsa-miR-4516, hsa-miR-650, hsa-miR-3921, hsa-miR-548am-3p, hsa-miR-7106-5p, hsa-miR-6780b-5p, hsa-miR-570-5p, hsa-miR-345-3p, hsa-miR-6885-3p, hsa-miR-185-5p, hsa-miR-548d-3p, hsa-miR-1207-5p, hsa-miR-548x-3p,
hsa-miR-4786-5p, hsa-miR-335-5p, hsa-miR-182-5p, hsa-miR-548ag, hsa-miR-7853-5p, hsa-miR-3202, hsa-miR-4421, hsa-miR-7110-3p, hsa-miR-301b-3p, hsa-miR-148b-3p, hsa-miR-670-5p, hsa-miR-455-3p, hsa-miR-122b-3p, hsa-miR-504-5p, hsa-miR-301b-5p, hsa-miR-7159-3p, hsa-miR-550b-2-5p, hsa-miR-4270, hsa-miR-4260, hsa-miR-769-5p, hsa-miR-99b-5p, hsa-miR-129-5p, hsa-miR-3689b-3p, hsa-miR-548ah-3p, hsa-miR-4271,
hsa-miR-1249-5p, hsa-miR-4467, hsa-miR-6895-5p, hsa-miR-4319, hsa-miR-101-3p, hsa-miR-520a-3p, hsa-miR-4755-5p, hsa-miR-8061, hsa-miR-23a-3p, hsa-miR-3918, hsa-miR-605-5p, hsa-miR-6509-3p, hsa-miR-7154-3p, hsa-miR-302e, hsa-miR-4779, hsa-miR-4727-5p, hsa-miR-5582-5p, hsa-miR-4668-5p, hsa-miR-6740-5p, hsa-miR-3151-3p, hsa-miR-6803-5p, hsa-miR-7854-3p, hsa-miR-32-5p, hsa-miR-3616-3p, hsa-miR-6133,
hsa-miR-623, hsa-miR-7844-5p, hsa-miR-4263, hsa-miR-1271-5p, hsa-miR-607, hsa-miR-520e-3p, hsa-miR-615-3p, hsa-miR-196b-5p, hsa-miR-548b-3p, hsa-miR-136-3p, hsa-miR-140-5p, hsa-miR-3677-5p, hsa-miR-6721-5p, hsa-miR-6722-3p, hsa-miR-3179, hsa-miR-204-5p, hsa-miR-324-5p, hsa-miR-3163, hsa-miR-192-3p, hsa-miR-301a-3p, hsa-miR-5196-5p, hsa-miR-1247-3p, hsa-miR-6894-5p, hsa-miR-6773-3p, hsa-miR-3620-3p,
hsa-miR-511-5p, hsa-miR-33a-5p, hsa-miR-4663, hsa-miR-520d-3p, hsa-miR-6883-5p, hsa-miR-3131, hsa-miR-21-3p, hsa-miR-3667-3p, hsa-miR-6879-5p, hsa-miR-363-3p, hsa-miR-6127, hsa-miR-6748-3p, hsa-miR-1233-5p, hsa-miR-6778-5p, hsa-miR-665, hsa-miR-548h-3p, hsa-miR-8072, hsa-miR-5006-3p, hsa-miR-298, hsa-miR-4434, hsa-miR-505-3p, hsa-miR-2355-5p, hsa-miR-500b-5p, hsa-miR-92a-3p, hsa-miR-132-3p,
hsa-miR-210-3p, hsa-miR-6165, hsa-miR-3975, hsa-miR-126-3p, hsa-miR-4709-5p, hsa-miR-6780a-5p, hsa-miR-548ai, hsa-miR-4665-5p, hsa-miR-934, hsa-miR-7847-3p, hsa-miR-4330, hsa-miR-4725-3p, hsa-miR-6797-5p, hsa-miR-2117, hsa-miR-3671, hsa-miR-4433a-3p, hsa-miR-20a-3p, hsa-miR-4301, hsa-miR-195-5p, hsa-miR-4446-5p, hsa-miR-6746-5p, hsa-miR-501-5p, hsa-miR-301a-5p, hsa-miR-431-5p, hsa-miR-1185-2-3p,
hsa-miR-6830-5p, hsa-miR-2467-5p, hsa-miR-105-5p, hsa-miR-625-5p, hsa-miR-139-3p, hsa-miR-6795-5p, hsa-miR-4531, hsa-miR-145-5p, hsa-miR-7158-3p, hsa-miR-3185, hsa-miR-373-3p, hsa-miR-6839-3p, hsa-miR-6893-5p, hsa-miR-4749-5p, hsa-miR-6130, hsa-miR-4436b-5p, hsa-miR-548z, hsa-let-7a-5p, hsa-miR-1252-3p, hsa-miR-6884-5p, hsa-miR-328-5p, hsa-miR-302b-3p
